negative regulation of protein K63-linked ubiquitination
Bos taurus, Gene Ontology annotations

Any process that stops, prevents or reduces the frequency, rate or extent of protein K63-linked ubiquitination.

Identifier: GO:1900045
Synonyms: down regulation of protein K63-linked polyubiquitination; down-regulation of protein K63-linked polyubiquitination; downregulation of protein K63-linked polyubiquitination; inhibition of protein K63-linked polyubiquitination; negative regulation of protein K63-linked polyubiquitination
Parent terms: is a regulation of protein K63-linked ubiquitination; is a negative regulation of protein polyubiquitination
Regulates: negatively regulates protein K63-linked ubiquitination
Aspect: biological process
Evidence codes: IEA electronic annotation

Genes annotated directly (3):
- CEP63 (centrosomal protein 63): involved in, IEA
- GPS2 (G protein pathway suppressor 2): involved in, IEA
- PARP10 (poly(ADP-ribose) polymerase family member 10): involved in, IEA
